Transcription factor: CHAMP1 (chromosome alignment maintaining phosphoprotein 1)
Species: Homo sapiens
Database: ChEA3 tissue library, heart
Content: genes co-expressed with the factor in samples of this tissue

Co-expressed genes (300):
POM121, POM121C, BRPF3, SAP130, MED1, ATAT1, BCL9, TP53I11, SMARCD1, DCLRE1B, PIP5K1A, RNF4, HEATR6, POLR3C, CTCF, XPO7, CTNND1, E2F3, HMGXB4, PPP1R10, SP1, BRD8, PSTK, NEMP1, SRSF6,
HNRNPUL1, SLBP, NRP2, CPSF7, JADE3, CASP2, DDX42, ZNF473, USP14, BAZ1B, YTHDF1, EPHB2, LARP1, EIF4G2, DROSHA, DYNLL1, ZNF134, ZFHX2, DDX55, CLK2, NUP188, SLC35B4, PNN, STAU1, CSNK2A2,
NFYA, BRAP, CREB3L2, COPS7B, TDG, PHF12, DDX20, SRSF2, SCAF4, POGK, APEX1, CAPRIN1, ALG8, ISG20L2, SENP1, ZNF532, CBLN2, RFWD3, TTI1, RCOR1, USP42, SIN3A, SMC3, USP7, CSRP2,
GLI2, SIMC1, R3HDM1, LSM14A, RPRD2, RPL6, ZSCAN25, RIMOC1, SGPL1, SRRM2, CSRNP2, WBP11, IKZF4, NUP153, ZNF318, PRPF8, MED14, NEO1, RFC5, KIAA0753, RBM12, SYNRG, EZH2, TBP, CDC23,
CSE1L, BTF3L4, AP2B1, KHDRBS1, PIP4K2B, ZNF592, RNF34, SNRNP200, ATP6V0A2, LYPD6, PRKD1, CYP2F2P, AADAT, IPO9, SERTAD2, YWHAE, CCDC77, RHOA, CCNJ, ZBTB39, SMC1A, POLR3B, ALDH7A1, CCDC6, RFC3,
WDR53, ANAPC7, ACTL6A, ZSCAN22, DDIAS, NUP50, MIS12, DLG5, SPDL1, NCOA5, TMBIM6, VANGL2, SLC37A3, ESPL1, KRT18, ARHGAP32, AREL1, PIANP, RMI1, ZC4H2, TTC17, ACIN1, DRC2, MGME1, RNF38,
POLE, ZNF35, EXOSC10, EIF2B1, ZNF740, SNX5, CBX1, ACACA, CIT, ZBED4, PLAGL2, TET3, RRM2, ZMYM3, ATXN2, ZSCAN21, SFPQ, UTP14A, FOXM1, ARID1A, URB2, GPR19, GPATCH8, NCOA6, SRC,
N4BP1, NIPA2, POLR2D, DDX18, BMPER, FAM193A, PRPF38A, TTLL4, RACGAP1, C1orf226, SEC61A2, NKX3-1, ZBTB49, EP400, CCT2, FBXO5, AAAS, LRRC4, PAICS, RFX7, NUP214, MTNAP1, PHAF1, PRIM1, YWHAZ,
WDCP, PLAA, GLI3, ANKRD11, SLC25A44, SPIN3, GINS1, FOXF2, NCAPH, CKAP5, LAS1L, SSBP3, TULP3, CHD8, DDX52, CDCA3, TPGS2, EDC3, CDC6, MRM2, HASPIN, CDK4, TSSK4, MAT2A, MINAR1,
GOLGA7, CPSF3, LTB4R, HLCS, ZBTB2, PABPC1L, TFG, FAM120B, RP4-740C4.5, RRP1B, RNF111, TAF4, KIF23, ADNP, CRKL, DDX47, FBLN7, SDAD1, MYOCD, ENC1, DCAKD, ASIC1, LYPD6B, CSTF3, ZSCAN9,
TRIM5, MTMR2, LSM12P1, KIF4A, PPP3R1, RP11-175P13.3, POLE3, BLMH, KANSL2, MCM6, HNRNPA2B1, PHACTR4, IDH1, SMG8, RAN, HS2ST1, OR7E7P, VIPAS39, ASF1A, TIMELESS, ZNF207, GDF11, TP53BP2, BORA, ZNF317,
PLEKHA8P1, JPT2, DUSP12, MASP2, UPF3A, NKRF, ZNF195, LUZP1, KDM6A, DCAF7, RIOK1, ATIC, ZNF93, TCF7L2, SLC29A3, ZCCHC14, CNOT1, LRRTM1, MEX3C, UBE2V1, PHGDH, ZNF202, BUD13, AFF2, RPS6P25
